Compounds and their targets, Probes & Drugs
Organism: Homo sapiens
Each line gives the genes, then the name.

PIK3CG (biochemical pActivity 7.25); PIK3CA (biochemical pActivity 6.22) -> PD085193
PIK3CG (biochemical pActivity 7.34); MTOR (biochemical pActivity 8.96); PIK3CA (biochemical pActivity 7.68) -> PD082728
PIK3CG (biochemical pActivity 7.41); PIK3CA (biochemical pActivity 6.3) -> PD084432
PIK3CG (biochemical pActivity 7.43); PIK3CA (biochemical pActivity 6.34) -> PD081434
PIK3CG (biochemical pActivity 7.52); PIK3CB (biochemical pActivity 4.7); PIK3CA (biochemical pActivity 6.48) -> PD085329
PIK3CG (biochemical pActivity 7.54); PIK3CA (biochemical pActivity 6.47) -> PD082472
PIK3CG (biochemical pActivity 7.54; cellular pActivity 6.53) -> TASP0415914
PIK3CG (biochemical pActivity 7.6); PIK3CA (biochemical pActivity 8.02); MTOR (biochemical pActivity 9.05) -> PD081983
PIK3CG (biochemical pActivity 8.16); PIK3CD (biochemical pActivity 8.16); PIK3CA (biochemical pActivity 9.46; cellular pActivity 7.05) -> GDC-0326
PIK3CG (covalent) -> PD138079
PIK3CG (covalent; biochemical pActivity 4.31) -> PD140072
PIK3CG (covalent; biochemical pActivity 4.53) -> PD140055
PIK3CG (covalent; biochemical pActivity 4.55) -> PD140058
PIK3CG (covalent; biochemical pActivity 5.0); PIK3CA (biochemical pActivity 6.58) -> PD140067
PIK3CG (covalent; biochemical pActivity 5.34); PIK3C3 (biochemical pActivity 5.34) -> PD138069
PIK3CG (covalent; biochemical pActivity 5.75); PIK3CA (biochemical pActivity 7.08) -> PD140061
PIK3CG (covalent; biochemical pActivity 6.02); PIK3CA (biochemical pActivity 6.89) -> PD140078
PIK3CG (covalent; biochemical pActivity 6.51) -> PD138071
PIK3CG (covalent; biochemical pActivity 6.82) -> PD138067
PIK3CG (covalent; biochemical pActivity 7.11) -> PD138077
PIK3CG (covalent; biochemical pActivity 7.23) -> PD138073
PIK3CG (covalent; biochemical pActivity 7.77); PIK3C3 (biochemical pActivity 7.77) -> PD138081
PIK3CG (inhibitor; biochemical pActivity 5.85); MAPK14 (biochemical pActivity 6.04); NUAK2 (inhibitor; biochemical pActivity 5.91) -> GW595885X
PIK3CG (inhibitor; biochemical pActivity 7.64); PIK3CB (biochemical pActivity 5.95); PIK3CD (biochemical pActivity 5.1) -> CZC24832
PIK3CG (inhibitor; biochemical pActivity 7.82); PIK3CD (inhibitor; biochemical pActivity 8.7) -> bosmolisib
PIK3CG (inhibitor; cellular pActivity 7.59); PIK3CB (inhibitor; cellular pActivity 7.19); PIK3CA (inhibitor; cellular pActivity 7.38) -> NVP-CRL-457
PIKAIV (inhibitor; covalent) -> PENTAKETIDE
PIKAIV (inhibitor; covalent) -> PD195103
PIKAIV (inhibitor; covalent) -> PD195104
PIKFYVE (biochemical pActivity 6.15; cellular pActivity 5.57) -> SGC-PIKFYVE-1N
PIKFYVE (biochemical pActivity 6.94) -> Methuosis inducer 1
PIKFYVE (biochemical pActivity 8.05; cellular pActivity 7.5) -> Vacuolin-1
PIKFYVE (biochemical pActivity 8.31) -> APY0201
PIKFYVE (biochemical pActivity 8.36; cellular pActivity 8.3) -> MOMIPP
PIKFYVE (biochemical pActivity 9.33); RIPK2 (biochemical pActivity 8.0) -> PIKfyve-IN-3
PIKFYVE (cellular pActivity 6.16) -> PD208553
PIKFYVE (cellular pActivity 8.83) -> PIK5-12d
PIKFYVE (inhibitor; biochemical pActivity 7.52; cellular pActivity 8.44; drug target); IL12A (inhibitor) -> Apilimod
PIKFYVE (inhibitor; biochemical pActivity 8.27; cellular pActivity 8.18) -> APY0201
PIKFYVE (inhibitor; drug target) -> Apilimod
